# a-NEK7 (NEK7)

Organism: Homo sapiens
Source: Harmonizome dataset NURSA Protein Complexes
Set type: protein complex
Association: protein-protein complex associations by identification of protein in complex recovered using IP-MS
Measurement: protein complex by immuno-precipitation followed by mass spectrometry

Genes (44):
ANAPC1, ARHGEF17, ARHGEF2, ARID1A, BCL7C, C4B, CAD, CCAR2, DDB1, EEF1A1, ELK1, EML4, FIP1L1, GCN1, HNRNPM, HNRNPU, HSPA1B, HSPA1L, HSPA8, HSPA9, IQGAP1, MAPKAP1, MED27, MED4, MTOR,
MYH9, MYO1E, NEK7, NEK9, PCF11, PROSER2, REPS2, RICTOR, S100A9, SEC16A, SERPINH1, SMARCA4, SMARCC2, TFG, TOP2A, TRIM29, TUBB, TUBB2B, TUBB3
